ABalaapappa
Caenorhabditis elegans, Alliance of Genome Resources curated wild-type expression

embryonic cell

Identifier: WBbt:0006417
Parent terms: is a apoptotic cell; is a embryonic cell

Genes expressed here (2):
- egl-18 (Putative transcription factor egl-18): (Nematoda Life Stage, in situ reporter) PMID:11532911
- elt-6 (Transcription factor elt-6): (Nematoda Life Stage, in situ reporter) PMID:11532911
